Disease: Foreign-Body Reaction
Species: Rattus norvegicus
Database: Rat Genome Database disease ontology annotations
Description: Chronic inflammation and granuloma formation around irritating foreign bodies.
Identifier: DOID:9002438
Parent terms: is a Foreign Bodies; is a Inflammation
Child terms with annotated genes: Granuloma, Foreign-Body (1)
Evidence codes: IMP mutant phenotype; ISO sequence orthology

Genes annotated directly (2):
- Csf1r (colony stimulating factor 1 receptor): IMP PMID:33841088
- Spp1 (secreted phosphoprotein 1): ISO PMID:15949549

Further genes annotated to more specific terms (1):
Tlr9
